Organism: Homo sapiens
Source: Harmonizome dataset CTD Gene-Chemical Interactions
Set type: chemical
Association: gene-chemical associations by manual literature curation
Measurement: association by literature curation

Genes (7):
TP53, CYP2A13, AHR, CYP1A1, CYP2F1, PARP1, CYP4B1

Set: Skatole
A methylindole carrying a methyl substituent at position 3. It is produced during the anoxic metabolism of L-tryptophan in the mammalian digestive tract. (Chemical Entities of Biological Interest Ontology, CHEBI_9171)
Link: http://ctdbase.org/detail.go?type=chem&acc=D012862
